# long-term synaptic depression (GO:0060292)

Organism: Drosophila melanogaster
Source: FlyEnrichr library GO Biological Process GeneRIF Predicted zscore
Set type: genes predicted for the term from their co-expression with genes already linked to it

Genes (85):
AMPKalpha, AP-2alpha, Asx, Atx2, Axn, bab2, boss, bs, Ca-alpha1D, Calx, CanA1, CkIIbeta, csw, ct, Dab, DCTN1-p150, didum, DMAP1, dnr1, DopEcR, EndoA, Fife, flfl, Frq2, fs(1)h,
ftz-f1, Fur1, GluClalpha, hiw, hppy, Ir84a, Khc-73, Letm1, LIMK1, Mmp2, mon2, na, NaCP60E, Nmdar1, nompC, NSD, Nup214, oc, okr, Or49a, Or83c, oxt, pan, pasha, Pi4KIIIalpha,
Piezo, Prosap, psq, Pvr, pyd, qvr, Rap1, ras, Rbp, RhoGAP100F, rtp, RyR, sca, Scr, sdt, Sh, sima, sky, sli, slo, Spt5, Srrm1, ssx, su(Hw), syd,
Syx1A, Tao, tay, trbl, trio, tutl, unc79, unc80, Vav, Vps13
